Organism: Gallus gallus
Source: miRDB v6.0
Method: targets predicted by MirTarget, scored from 50 to 100; a score above 80 is most likely real

Predicted targets, score 80 to 90 (30):
LOC771560, IQGAP1, CDYL2, ADIPOR2, CCSER1, DTNA, VOPP1, PPP2R2A, ARMC8, DNAJC16, GFRAL, UHRF2, ALKBH2, SLC27A6, ANKDD1A, AGFG1, APIP, HS3ST5, ZNF704, WARS, ADGRV1, SLC35F5, BEND2, ST18, NR0B2,
ADGRB3, TCEA1, ZNF555, KPNA3, GYS2

Predicted targets, score 90 to 100 (8):
GMFB, ITGAV, ACPP, CHTF8, RXFP1, CEP170B, BMP8A, RERE

Transcript models since retired from RefSeq, score 80 or more (17):
- XM_004942982
- XM_015277834
- XM_015280086
- XM_015282623
- XM_015287860
- XM_015287861
- XM_015287862
- XM_015287863
- XM_015287865
- XM_015287866
- XM_015287867
- XM_015287868
- XM_015289938
- XM_015291547
- XM_015296867
- XM_015297142
- XM_421970

microRNA: gga-miR-1692
